# Isoguanine

Organism: Homo sapiens
Source: DSigDB
Evidence: text mining of abstracts

Genes named with it (192):
- CCL25: PMID 23547118, 23830034, 20947433, 23151454, 19747939, 21826470
- TNFRSF13C: PMID 24252051, 22391142, 21416917, 24814046, 24814046, 22699762
- TACR2: PMID 24814239, 24373354, 23013725, 23751577, 20109310, 24254274
- TMED1: PMID 24928995, 22836779, 21393949, 20023630, 21272942, 23800367
- CD34: PMID 21744324, 25012471, 22946308, 23768686, 24254274
- FLT3LG: PMID 22200492, 21683111, 22100889, 23565250, 20422917, 21854728
- EGFR: PMID 24492345, 22679018, 20508996, 23918228, 21317397, 23474009
- DSC2: PMID 21679872, 22218566, 23797684, 23797684, 23797684, 20610368
- IL2: PMID 22499863, 23983329, 23196208, 22233252, 22200492, 21330170
- ST6GALNAC4: PMID 23741627, 20451642, 24374153, 24907411, 21960586, 20519381
- IL21R: PMID 21815905, 21815905, 21058223, 21058223, 24218138, 24218138
- ERBB2: PMID 21724319, 22789506, 20962087, 21377509, 20452454, 20959813
- ACE: PMID 19937361, 21625892, 24463829, 23802112, 23675422, 24558615
- ETFB: PMID 21684484, 21691340, 21716133, 21847565, 23082703, 23264789
- ATP8A2: PMID 22473607, 22367073, 20701743, 21208222, 21610121, 23133657
- RAPGEF5: PMID 22157707, 22997917, 23587123, 22850910, 24709471
- TP53: PMID 24753545, 21786572, 21786572, 24122770, 20483782, 24408016
- GGT2P: PMID 21971542, 21977138, 21309928, 20332251, 23619270, 22687139
- MPO: PMID 23446949, 22029731, 24005265, 22545468, 22433890, 21274314
- CD68: PMID 24646214, 24956886, 21109611, 22436689, 24303496
- HSD11B1 (hydroxysteroid 11-beta dehydrogenase 1): PMID 23595796, 22135859, 23554403, 20177131, 22446866, 22399186
- NLK: PMID 20706611, 21239996, 22684736, 20188250, 20188250, 20549845
- PYCARD: PMID 24126832, 21939714, 23840001, 23078905, 22525004, 24686738
- IGH: PMID 21690558, 20031218, 22479606, 21820179, 24752300, 23859528
- HLA-DRB5: PMID 22291608, 24992099, 24402621, 21385412, 21248635, 23450693
- CCR5: PMID 20208001, 23533590, 24403594, 24403594, 21076059, 21042726
- IL4: PMID 21541750, 21272036, 24135599, 23196208, 22131355, 21554181
- SMG1: PMID 22452564, 22813425, 23746241, 23579770, 23845817, 24489212
- RHO: PMID 19963075, 21234343, 20554902, 22268142, 21482867, 22222225
- SYF2: PMID 23450693, 23075462, 22309950, 20042261, 24075882, 21144323
- IL27: PMID 23475182, 24220295, 23602665, 23755051, 24165046, 24465206
- SDC1: PMID 21841131, 20305517, 23924208, 22689824, 24427332, 22474449
- TRAM1: PMID 19834793, 23508421, 25021644, 21188384, 24299565
- FCRL4: PMID 23742757, 21149418, 21149418, 22491254, 22028333, 24312857
- VEGFA: PMID 22771968, 23379382, 21978756, 21560180, 24469639, 24207130
- PGAP1: PMID 24928995, 21490090, 20376808, 22031474, 24547751, 24044883
- TLR7: PMID 22048980, 20962211, 20962211, 22829921, 21525388, 23480796
- ITIH4: PMID 21169215, 21734046, 22896626, 23743791, 24033301, 23811333
- INS: PMID 21515841, 20977916, 20621704, 22291608, 22291608, 22002004
- STAT3: PMID 20956091, 20375997, 24589342, 21985363, 21985363, 23403044
- EGF (epidermal growth factor): PMID 24492345, 22955119, 22955119, 22541460, 21508211, 20412527
- IL36G: PMID 23475182, 22158873, 23013725, 21525388, 24884849, 20976143
- NDUFA2: PMID 22462370, 21556375, 20962772, 21121927, 20865702, 23013725
- TBCA: PMID 22007145, 23122616, 24762744, 21852546, 20405124, 23541621
- MYOM2: PMID 20871216, 23755700, 20410185, 21717807, 21544856, 22771968
- HSPD1: PMID 23137016, 21244774, 24413970, 21645027, 21645027, 22465386
- IL6: PMID 22499863, 21145571, 20173656, 22080051, 23478250, 23083937
- TNF (tumor necrosis factor): PMID 20173656, 20188888, 21082209, 23290099, 22502644, 21798005
- CD19: PMID 23187332, 21362223, 20497956, 24489220, 24489244, 23667850
- COL17A1: PMID 21747622, 24005769, 20500772, 21997418, 22924407, 21619684
- TRAPPC9: PMID 21145571, 20105428, 22079079, 20411743, 20347460, 21500526
- PRSS2: PMID 22748358, 20451642, 23865943, 23408627, 23408627, 21682880
- NELFCD: PMID 20004265, 20853496, 20086085, 20105428, 22957704, 23437055
- TLR3 (toll like receptor 3): PMID 22226542, 22022548, 21451502, 21525388, 21798884, 23480796
- KRT6B: PMID 20142362, 21341161, 22200492, 21299357, 22250862, 23689568
- CSN2: PMID 21521547, 20462631, 22578515, 22924810, 21114527, 20181781
- IL2RA: PMID 20070822, 23236021, 23018812, 24598061, 20415781, 22662007
- MTR: PMID 22483667, 20402753, 22897375, 23439578, 22178509, 23926325
- DDR2: PMID 21261498, 22989708, 24797804, 20016199, 22956578, 22558585
- PLXNA3: PMID 22930219, 22520142, 21839587, 22226319, 21291540, 22662007
- PPIA: PMID 24045575, 20101521, 21980444, 24433680, 21850030, 21306646
- OPTN: PMID 24311691, 23116022, 20015330, 21763767, 20383345, 22479606
- TLR5: PMID 23152564, 23377752, 22226542, 20506216, 19925908, 24442437
- CD40: PMID 21873522, 20702779, 20101023, 19950232, 23180828, 21840190
- ACSM3: PMID 22266418, 25061754, 23941759, 20865702, 23827759, 21943748
- CCL5 (C-C motif chemokine ligand 5): PMID 23000264, 20549845, 22492918, 21402767, 20123720, 22956578
- ICAM1: PMID 21946279, 21589878, 21589878, 24596010, 20459816, 21125406
- EVA1C: PMID 22157685, 21217143, 20526852, 22416448, 22446866, 23113616
- IGLL1: PMID 23904914, 23269450, 20714763, 21162800, 23751577
- CD79A: PMID 22084235, 20101521, 21084098, 22329284, 22738059, 23425357
- HPD: PMID 20028807, 23430460, 23633072, 23439308, 19539580, 20398936
- REG3A: PMID 20052587, 23741169, 21177196, 24716925, 24489220, 24398830
- CCL28: PMID 20829370, 23021255, 23547118, 23591979, 21832166, 22684736
- IL9: PMID 23180828, 22891445, 21354602, 22050332, 22915618, 23436220
- ENO1: PMID 21297015, 20132165, 22824184, 19889592, 20395242, 20395242
- VIM: PMID 21459947, 22124591, 23450693, 24788122, 22624123, 24489212
- CCL19: PMID 23858028, 22066023, 22591862, 23740460, 21368655
- DIANPH: PMID 20010545, 21545311, 22747479, 22250862, 23161552, 22864910
- CSF3: PMID 23087433, 23087433, 22345651, 23355944, 21744324, 24899195
- F3: PMID 20525015, 22744299, 22119743, 20463327, 22693776, 23414395
- FCER2: PMID 24884537, 22662007, 20226487, 23768686, 22333190, 20654153
- TNFAIP1: PMID 23811333, 23269241, 25097046, 24262940, 21105201
- TM9SF1: PMID 20962087, 24385946, 20976273, 23762038, 24086536
- PTH: PMID 22019331, 24130278, 22162604, 23902738, 23607045, 20387675
- TNFRSF13B: PMID 24045575, 22477523, 23274802, 19743503, 20851686, 24252051
- TYRP1: PMID 20704704, 23922522, 21945312, 21945312, 22114877, 20654105
- CD40LG: PMID 20588240, 20702779, 20101023, 22092749, 24418477, 23335969
- STAT6: PMID 24636891, 23956424, 22867713, 24107646, 24107646
- LDHA: PMID 23708036, 24040482, 22836039, 23530824, 23384352, 22016674
- MYD88: PMID 22241076, 24992099, 22491177, 20653102, 24442437, 23334413
- CXCR5: PMID 21984700, 20798913, 23403044, 23403044, 24187103, 20109310
- IL10: PMID 22095765, 22095765, 21246540, 22158873, 20142362, 23049703
- PRSS3: PMID 20463327, 20624372, 22178843, 20852186, 21166697
- TGM5 (transglutaminase 5): PMID 20300628, 23576621, 24804082, 24804082, 21984193, 20022983
- F9: PMID 21217642, 21875967, 22067544, 20944841, 20427010, 20216125
- PTPRC: PMID 21504180, 21421009, 21508181, 21468583, 20304952, 22474449
- TSLP: PMID 22057556, 24551160, 23405156, 19747939, 22985345
- BEST1: PMID 19854704, 21625892, 20615910, 23977072, 20173778, 23751143
- IL12B: PMID 21461945, 20621117, 23639552, 21525388, 23343679, 23331903
- IFNA17: PMID 20227266, 20886729, 21717791, 23286820, 22994061, 24286140
- EFEMP2: PMID 20028807, 24374090, 21798005, 19969625, 19969625, 22811680
- BTG3: PMID 24741342, 23368751, 23937019, 22704838, 22212413, 22068782
- IL2RG: PMID 23136213, 25075835, 21679243, 22130802, 20534026, 24589342
- IL1B: PMID 20417727, 20123720, 22994061, 19735687, 25080789, 21645313
- TFF3: PMID 22520142, 18786585, 22520119, 22939019, 21192999
- IL3 (interleukin 3): PMID 23520506, 21560180, 21497040, 24467795, 24218138, 23436220
- ROCK1: PMID 20706611, 20184605, 20360558, 22891445, 20181781, 20670446
- TLR4: PMID 23078905, 20653102, 21248635, 21544008, 22536167, 21325486
- DR1: PMID 22002004, 20196860, 22578019, 22111841, 22931121, 24694761
- TG: PMID 24750173, 24680671, 21984193, 21488870, 23540228, 24517196
- CYREN: PMID 24477289, 21956018, 21294863, 24071064, 22178847, 20676811
- FOXP3: PMID 20591504, 24231258, 22203855, 23018812, 21832836, 20184605
- CCL11: PMID 22120195, 20549845, 22580001, 21411179, 25080789, 22805009
- TFRC: PMID 23234754, 22119743, 24594572, 21866091, 22451718, 22750506
- IL15: PMID 20547203, 24394601, 20850953, 20850953, 23408627, 21317390
- IRF6: PMID 21787825, 21388888, 20619378, 21907255, 21939714, 20492749
- TNFSF13B: PMID 24966628, 23299618, 24585100, 19743503, 20360558, 21946190
- EREG: PMID 21305298, 20224617, 23937019, 22111841, 23125511, 20056091
- PIGR (polymeric immunoglobulin receptor): PMID 20674754, 20631692, 23536764, 20105666, 20173656, 21984810
- CD86: PMID 24427332, 20502628, 22906740, 22003198, 21791597, 21918197
- COX8C (cytochrome c oxidase subunit 8C): PMID 23201915, 21505184, 21505186, 21505186, 21091850, 23811152
- TBX21: PMID 19747939, 21826470, 20072623, 23672176, 24586411, 23465748
- PPARG: PMID 22771968, 20670446, 24577260, 21190703, 21873790, 22027351
- GINS1: PMID 22575372, 24231258, 21520623, 21918197, 23268250, 24044883
- CD55: PMID 20070822, 20015110, 22838386, 23374612, 21272942, 22333190
- IL25: PMID 24744495, 24744495, 23181060, 22455366, 23026772, 21296339
- TOR1A (torsin family 1 member A): PMID 21434588, 19929927, 21716133, 21506289, 25003269, 19834793
- CIC: PMID 20427899, 23888817, 23199537, 22299289, 21038706, 23221138
- GGH: PMID 21977138, 20802455, 25097046, 20092710, 20016199, 22097196
- CCL20: PMID 23443468, 23443468, 21214915, 24041710, 21368655
- IFNA1: PMID 22056443, 21333555, 22416886, 22132091, 21864616, 24631088
- ASPA: PMID 20206168, 23051982, 24713382, 23498756, 21912017, 20075710
- IL13: PMID 21461061, 21560491, 23617587, 24585100, 22007250, 23927007
- PF4V1: PMID 22792197, 22792197, 21220365, 20062918, 22679243, 22679243
- CD27: PMID 21690558, 21841131, 22492745, 24928995, 22566870, 24814239
- IGHA1: PMID 20089794, 23136213, 21937984, 24064668, 22438643, 24994461
- USO1 (USO1 vesicle transport factor): PMID 21892212, 22416886, 25037398, 24489220, 24631088, 23433493
- CD4 (CD4 molecule): PMID 24283136, 21721419, 22138187, 20070822, 22550534, 20842070
- BLNK: PMID 24966628, 21471092, 21147106, 24418477, 20048176, 24012209
- NCAM1: PMID 22018048, 22834951, 21393949, 23425357, 24711260, 20477881
- BTK: PMID 22916257, 22665224, 19903677, 20654017, 20721470, 21854727
- PITX1 (paired like homeodomain 1): PMID 20215711, 20392581, 21211404, 21246364, 24866490, 20364588
- CXCL10: PMID 24748495, 23000264, 20696831, 23359507, 24012209
- SLC7A1: PMID 23249482, 23847456, 23703821, 24433680, 21459784, 22728348
- CSF2: PMID 22539565, 21305861, 22382876, 24459685, 24466150, 21317390
- FCGR3A: PMID 22147912, 22096356, 23268250, 24605675, 20367263, 23768686
- FN1: PMID 23982754, 22955119, 23716895, 23485472, 22268030, 20092710
- PR@: PMID 24329975, 21700391, 20230917, 21724319, 24102979, 24778699
- IL33: PMID 22174445, 23617587, 20963466, 20963466, 22836779, 20881038
- SAG: PMID 22811680, 22811680, 22958385, 21614203, 21614203
- IL5: PMID 20347526, 20347526, 22174445, 25045311, 23464508, 24399151
- MRPL23: PMID 22520142, 22539724, 23333864, 22520119, 21490090, 21984700
- TLR9: PMID 22048980, 21765852, 22574220, 22536167, 22916044, 22718261
- ALB: PMID 23660660, 20540450, 21166686, 22431181, 24117620, 20650041
- CXCL13 (C-X-C motif chemokine ligand 13): PMID 22748358, 24966628, 20304952, 21214915, 20798913, 21307334
- DSG3: PMID 20507392, 22779708, 23517469, 23193820, 20605770, 20610368
- AMY2A: PMID 20708499, 20708499, 23299262, 22056539, 21446352
- SLC17A5: PMID 21644073, 20428993, 21645440, 24445215, 21674175, 23762711
- ISYNA1: PMID 22158124, 22135307, 24951820, 23935397, 23935397
- HBB: PMID 21314477, 24224608, 24417064, 23882970, 23536945, 22744299
- GPX1: PMID 20007363, 21091547, 24397472, 21680097, 20463311, 22339695
- HNF1B: PMID 20704704, 21387773, 23724745, 23724745, 24934526
- LEP (leptin): PMID 22503385, 20523299, 23721828, 22325001, 23801194
- IFNG (interferon gamma): PMID 21446355, 21227729, 19961961, 19720478, 20698046, 20698046
- DNMT1: PMID 20021248, 22462370, 22308386, 23379434, 20415781, 21946279
- ERVW-1: PMID 23437055, 21801777, 23299618, 21253014, 24920809, 24239588
- MMP9: PMID 22050623, 21272282, 23228114, 20554902, 24073293
- PRL (prolactin): PMID 21262884, 22056539, 20951240, 21531845, 23989876
- VHLL: PMID 21205330, 21228240, 20107005, 20161790, 22465748, 24236855
- ICOS: PMID 19966213, 23129076, 21416917, 23816503, 24187103, 24489332
- APOBEC3B (apolipoprotein B mRNA editing enzyme catalytic subunit 3B): PMID 24064668, 24100385, 21324342, 23287599, 24314091, 22048980
- HP: PMID 20662817, 24814313, 22440035, 24879760, 23268292, 24576640
- ACKR5: PMID 24141713, 24748495, 20549845, 20549845, 20056091, 20056091
- CD53: PMID 21704103, 20943879, 22153121, 21284903, 23589755, 23678735
- SPRR2A: PMID 22244014, 20804342, 23268292, 21789623, 20299513, 21785992
- TLR2: PMID 20653102, 21544008, 22973560, 21442413, 21903760, 20947433
- IGFBP1: PMID 20637724, 20637724, 24492577, 21415421, 21415421, 25097046
- POMC: PMID 23071537, 22962524, 22824755, 22610958, 22610958, 22610958
- AGA: PMID 20201743, 22359441, 21641886, 21942854, 21366336, 19934769
- CD8A: PMID 22995185, 24283136, 24359165, 21721419, 23187332, 21212701
- FCAR: PMID 20811333, 21257971, 21116273, 21273231, 23234754, 20411563
- TRAP1: PMID 21869738, 23300261, 21608223, 23551765, 21259007
- CX3CR1: PMID 21969568, 23744644, 23507970, 24324757, 23547118, 21075690
- AURKB: PMID 22157707, 24486361, 21985370, 24511403, 22069639, 23800367
- LTF: PMID 22715928, 23954838, 20456682, 21895742, 22426985, 24974719
- TNFSF13: PMID 21912248, 24045575, 21333555, 22057556, 21841131, 22864923
- EMCN: PMID 22669578, 23398317, 21925718, 23098908, 24527664, 23521663
- TGM2: PMID 21054494, 22672045, 22560821, 23928648, 22850429, 22197856
- FCGRT: PMID 20012955, 22570865, 20411563, 22884415, 19748568
- LYZ: PMID 20030905, 22064735, 22715928, 23572262, 20631639, 22693239
- SHBG: PMID 24705750, 23334383, 23825906, 24024579, 21190597, 23607045
- ITGB2 (integrin subunit beta 2): PMID 24320968, 20304952, 20304952, 23151454, 24016865, 21525388
